renal tubular acidosis
Saccharomyces cerevisiae S288C, Alliance of Genome Resources disease annotations

A renal tubular transport disease characterized by the accumulation of metabolically produced acids with elevated plasma chloride, hyperchloremic metabolic acidosis.

Identifier: DOID:14219
Parent terms: is a renal tubular transport disease; is a Acidoses
Child terms with annotated genes: proximal renal tubular acidosis (1); Distal Renal Tubular Acidosis (2)
Evidence codes: IEA electronic annotation; ISS sequence or structural similarity

Associated genes (5):
- BOR1 (Bor1p): implicated, ISS based on SLC4A1 (Hsa) PMID:36837738 | marker via orthology, IEA based on Slc4a1 (Rno) | implicated via orthology, IEA based on SLC4A1 (Hsa), Slc4a1 (Mmu), Slc4a4 (Mmu); IEA based on SLC4A4 (Hsa)
- MEP2 (ammonium permease MEP2): implicated, ISS based on RHCG (Hsa) PMID:23967154
- STV1 (H(+)-transporting V0 sector ATPase subunit a): implicated via orthology, IEA based on Atp6v0a4 (Mmu); IEA based on ATP6V0A4 (Hsa)
- VMA2 (H(+)-transporting V1 sector ATPase subunit B): implicated via orthology, IEA based on ATP6V1B1 (Hsa) | implicated, ISS based on ATP6V1B1 (Hsa) PMID:18368028; ISS based on ATP6V1B1 (Hsa) PMID:25164082
- VPH1 (H(+)-transporting V0 sector ATPase subunit a): implicated via orthology, IEA based on ATP6V0A4 (Hsa); IEA based on Atp6v0a4 (Mmu) | implicated, ISS based on ATP6V0A4 (Hsa) PMID:18632794
